ROBO2 (Homo sapiens): relations recorded in curated interaction databases

ROBO2 interacts with B3GAT1 (BioGRID) [PMID 34079125]; BNIP3L (IntAct/BioGRID) [PMID 21900206]; CAV1 (BioGRID) [PMID 34079125]; CENPU (IntAct/BioGRID) [PMID 21900206]; CFTR (IntAct) [PMID 36012204]; CPE (IntAct/BioGRID/HPRD) [PMID 16169070]; FADD (IntAct/BioGRID) [PMID 30561431]; GJA1 (BioGRID) [PMID 34079125]; GPR152 (IntAct/BioGRID) [PMID 32296183]; HLA-DPB1 (IntAct/BioGRID) [PMID 21900206]; KCNJ2 (IntAct) [PMID 32541000]; KCNK3 (IntAct) [PMID 36012204]; KCNRG (IntAct) [PMID 21900206]; KIF1C (IntAct/BioGRID) [PMID 26496610]; KIF2A (IntAct/BioGRID) [PMID 26496610]; KRAS (BioGRID) [PMID 34079125]; LYN (BioGRID) [PMID 34079125]; MAPT (IntAct) [PMID 35063084]; METTL3 (IntAct/BioGRID) [PMID 26496610]; MYC (IntAct/BioGRID) [PMID 21150319]; NR1H2 (IntAct/BioGRID) [PMID 21900206]; NR4A1 (IntAct/BioGRID) [PMID 21900206]; OCLN (BioGRID) [PMID 34079125]; OLFM2 (IntAct) [PMID 16169070]; PARD6B (IntAct/BioGRID) [PMID 26496610].
ROBO2 interacts with PPP1R1B (IntAct/HPRD) [PMID 16169070]; PRKD2 (BioGRID) [PMID 30652415]; PRNP (BioGRID) [PMID 36543142]; RDH11 (IntAct/BioGRID) [PMID 21900206]; RHOB (BioGRID) [PMID 34079125]; ROBO1 (IntAct/HPRD) [PMID 12504588]; RPS6KA5 (IntAct/BioGRID) [PMID 21900206]; SLIT2 (HPRD) [PMID 10102268]; SLIT3 (HPRD) [PMID 11754167]; SSRP1 (IntAct/HPRD) [PMID 16169070]; TMEM237 (IntAct/BioGRID) [PMID 32296183]; TMEM248 (IntAct/BioGRID) [PMID 26496610]; TRIM13 (BioGRID) [PMID 21900206]; TRIM67 (BioGRID) [PMID 36215168]; UBQLN4 (IntAct/BioGRID/HPRD) [PMID 16713569]; VAPA (IntAct/BioGRID) [PMID 26496610]; ZNF263 (HPRD) [PMID 16169070].